# autosomal recessive intellectual developmental disorder 56

Organism: Danio rerio
Source: Alliance of Genome Resources disease annotations
Evidence codes: IEA electronic annotation

An autosomal recessive intellectual developmental disorder that has material basis in homozygous mutation in the ZC3H14 gene on chromosome 14q31.

Associated genes (1):
- zc3h14 (zinc finger CCCH-type containing 14): implicated via orthology, IEA based on Nab2 (Dme), ZC3H14 (Hsa)

Identifier: DOID:0081217
Synonyms: INTELLECTUAL DISABILITY, AUTOSOMAL RECESSIVE 56; Mental Retardation, Autosomal Recessive 56; MRT56; ZC3H14-RELATED CONDITION
Parent terms: is a autosomal recessive intellectual developmental disorder
